ceramide phosphoethanolamine synthase activity (GO:0002950)
Mus musculus, miEAA, GO Annotations indirect mature

microRNAs (53):
mmu-miR-105, mmu-miR-10a-5p, mmu-miR-10b-5p, mmu-miR-1192, mmu-miR-1195, mmu-miR-1199-5p, mmu-miR-124-3p, mmu-miR-129-5p, mmu-miR-1896, mmu-miR-1912-3p, mmu-miR-1955-3p, mmu-miR-1971, mmu-miR-1981-5p, mmu-miR-212-5p, mmu-miR-290a-5p, mmu-miR-291a-3p, mmu-miR-292a-5p, mmu-miR-294-3p, mmu-miR-295-3p, mmu-miR-298-5p, mmu-miR-302a-3p, mmu-miR-302b-3p, mmu-miR-302d-3p, mmu-miR-3065-5p, mmu-miR-3082-5p,
mmu-miR-3087-3p, mmu-miR-3089-5p, mmu-miR-30e-5p, mmu-miR-3110-5p, mmu-miR-329-3p, mmu-miR-339-5p, mmu-miR-3470b, mmu-miR-3572-3p, mmu-miR-362-3p, mmu-miR-431-5p, mmu-miR-450b-5p, mmu-miR-466i-3p, mmu-miR-466n-3p, mmu-miR-466q, mmu-miR-495-3p, mmu-miR-5125, mmu-miR-5135, mmu-miR-665-3p, mmu-miR-669e-5p, mmu-miR-690, mmu-miR-692, mmu-miR-694, mmu-miR-706, mmu-miR-709, mmu-miR-742-3p,
mmu-miR-759, mmu-miR-804, mmu-miR-876-5p
